Set: GOMF_PEPTIDE_BINDING
Species: Mus musculus
Database: MSigDB 2026.2.Mm, GO molecular function
Description: peptide binding
Exact source: GO:0042277

Members (215):
Ctsd, Trav14-2, Clu, Mas1, Trav7n-4, H2-M2, Apba2, Mc3r, Npr3, Itm2b, Hsp90ab1, Anpep, Kcnj1, Vbp1, Apbb2, H2-Ab1, Trav14n-3, H2-Q2, Apbb3, Mrgprb4, H2-Ob, Ogt, Gpr37l1, Pirb, Cryab,
Fntb, Ang, Mrgprb3, Ang6, Atp1a3, H2-Q4, Trav7-6, Pfdn1, Thop1, Sstr4, Mrgprb5, Clta, Mme, Fbxo2, Ager, Mcpt9, H2-T23, Ctsb, Trav14-1, Prnp, Gria3, Cmklr2, Dpp4, H2-M3, Trav7-1,
Cst3, Trav14-3, Oprd1, H2-M10.1, Rnpep, Tmem158, Gpr149, H2-M10.2, Cltb, H2-M11, Grin1, Pparg, Crip1, H2-T3, Itm2c, H2-DMb1, Cd36, Rela, H2-K1, Prep, Pcsk5, Tubb3, Pfdn6, Tgfb2, Mrgpra3,
Apoe, Scarb1, Itgb2, Oprm1, Apba1, Pggt1b, Gpr171, Clstn1, Gpr37, Tm2d1, Tpp1, Crhr1, Trem2, H2-Eb1, Itga2, Sctr, Hspa8, Pfdn2, Ptgdr2, B2m, Col25a1, Lrp8, Ang2, Ide, Ctsl,
Gria2, Ephb2, Oprl1, Enpep, H2-D1, H2-Ea, Rxra, Galr2, Sorl1, Hba-a1, Sstr3, Tap1, H2-T24, Mrgpra9, H2-Q7, Mrgpra2a, H2-DMa, Ang5, H2-Q6, Trbv1, Bace1, Tapbp, Trav7d-4, Tlr2, Plod1,
Olfm1, Rplp0, Mrgprb8, H2-Eb2, H2-M1, Marco, Mrgpra4, Insr, Sstr2, Memo1, Pfdn5, Cltc, Dlgap3, Rps6kb1, Slc7a9, Kiss1r, Adrb2, Tap2, Sstr5, Rps6kb2, Crhbp, Fzd5, Fpr3, Hsd17b10, Galr1,
Pcsk1n, H2-M9, Ldlr, Mchr1, H2-Oa, Oprk1, Gria1, Sstr1, Npbwr1, Mrgprb2, Trav14d-3-dv8, Ngfr, Cma1, Bdkrb1, Mrgprx2, Nmur2, Calcr, Fpr2, Maml1, Omp, H2-Q10, Fnta, Gss, Fzd4, Nup98,
Trav7-5, Furin, H2-Aa, Ldlrap1, Nmur1, Mc4r, Gsap, Fcgr2b, Chrna7, Pfdn4, Tpp2, Apoa1, Itgb2l, Trav15-2-dv6-2, Trav19, Hmgb1, Trav7-4, Ppif, Cma2, Npy4r, Mrgprb1, Gprasp2, Adcyap1r1, Csnk1a1, Dhcr24,
H2-Q1, Ang4, Apba3, Nln, Ldlrad3, Msr1, H2-M10.4, Nr1h4, Adnp, Calr, Apbb1, Itm2a, Nlrp6, Grpr, Cd74
